# sulfinoalanine decarboxylase activity

Organism: Drosophila melanogaster
Source: Gene Ontology annotations
Aspect: molecular function
Evidence codes: IDA direct assay; IEA electronic annotation

Catalysis of the reaction: 3-sulfino-L-alanine = hypotaurine + CO2.

Genes annotated directly (1):
- b (black): enables, IDA PMID:22685715; IEA

Identifier: GO:0004782
Synonyms: sulphinoalanine decarboxylase activity
Parent terms: is a carboxy-lyase activity
